# mitochondrial outer membrane translocase complex assembly

Organism: Candida parapsilosis CDC317
Source: Gene Ontology annotations
Aspect: biological process
Evidence codes: IEA electronic annotation

The aggregation, arrangement and bonding together of a set of components to form a mitochondrial outer membrane translocase complex.

Genes annotated directly (1):
- CPAR2_800920 (uncharacterized protein): acts upstream of or within, IEA

Identifier: GO:0070096
Synonyms: mitochondrion outer membrane translocase complex assembly; TOM complex assembly
Parent terms: is a protein-containing complex assembly; part of outer mitochondrial membrane organization
